Gene list: Familial Hemiplegic Migraine
Species: Homo sapiens
Database: Enrichr library DisGeNET
Set type: genes associated with a disease
Resource: https://www.disgenet.org

Genes (15):
- ATP1A2 (ATPase Na+/K+ transporting subunit alpha 2)
- CACNA1A (calcium voltage-gated channel subunit alpha1 A)
- CACNA1C (calcium voltage-gated channel subunit alpha1 C)
- CALCA (calcitonin related polypeptide alpha)
- CSAD (cysteine sulfinic acid decarboxylase)
- MGR6 (Migraine, several forms)
- NOTCH3 (notch receptor 3)
- P2RX3 (purinergic receptor P2X 3)
- PNKD (PNKD metallo-beta-lactamase domain containing)
- PRRT2 (proline rich transmembrane protein 2)
- SCN1A (sodium voltage-gated channel alpha subunit 1)
- SLC2A1 (solute carrier family 2 member 1)
- SLC4A4 (solute carrier family 4 member 4)
- TGFBI (transforming growth factor beta induced)
- TNF (tumor necrosis factor)
